resistance to chemicals: increased (neothyonidioside)
Saccharomyces cerevisiae S288C, Saccharomyces Genome Database phenotype annotations

Parent terms: is a resistance to chemicals: increased

Genes whose perturbation gives this phenotype (1):
- NCP1 (NADPH--hemoprotein reductase): reduction of function, classical genetics PMID:22271309
